Organism: Bos taurus
Source: Gene Ontology annotations
Aspect: biological process
Evidence codes: IEA electronic annotation; ISS sequence or structural similarity

Genes annotated directly (2):
- GOT1 (glutamic-oxaloacetic transaminase 1): involved in, ISS
- PGP (phosphoglycolate phosphatase): involved in, IEA; ISS

GO term: glycerol biosynthetic process
The chemical reactions and pathways resulting in the formation of glycerol, 1,2,3-propanetriol, a sweet, hygroscopic, viscous liquid, widely distributed in nature as a constituent of many lipids.
Identifier: GO:0006114
Synonyms: glycerol anabolism; glycerol biosynthesis; glycerol formation; glycerol synthesis
Parent terms: is a glycerol metabolic process; is a alditol biosynthetic process
